Disease: Branchio-Oculo-Facial Syndrome
Species: Homo sapiens
Database: DisGeNET, all sources
UMLS: C0376524
Class: Disease or Syndrome

Score 0.3 or more (4):
TFAP2A EYA1 SIX1 SIX5

Score 0.1 to 0.3 (1):
TFAP2A-AS1

Score below 0.1, mostly text-mined (4):
- AP2A1 (adaptor related protein complex 2 subunit alpha 1)
- IRF6 (interferon regulatory factor 6)
- GRHL3 (grainyhead like transcription factor 3)
- KCTD1 (potassium channel tetramerization domain containing 1)
